early endosome to Golgi transport
Drosophila melanogaster, Gene Ontology annotations

The directed movement of substances from early endosomes to the Golgi.

Identifier: GO:0034498
Synonyms: PGE to Golgi transport; post-Golgi endosome to Golgi transport
Parent terms: is a retrograde transport, endosome to Golgi; is a Golgi vesicle transport
Aspect: biological process
Evidence codes: IBA biological aspect of ancestor

Genes annotated directly: involved in, IBA (4):
- brun (brunelleschi)
- CG9067 (uncharacterized protein)
- SIDL (Shal Interactor of Di-Leucine Motif)
- Trs20 (TRAPP subunit 20)
